Organism: Homo sapiens
Source: Gene Ontology annotations
Aspect: biological process
Evidence codes: ISS sequence or structural similarity

Genes annotated directly (1):
- SLC8A2 (solute carrier family 8 member A2): acts upstream of or within, ISS (occurs in CA1 field of hippocampus; part of response to ischemia; occurs in hippocampal neuron)

GO term: regulation of action potential firing pattern
Any process that regulates the temporal pattern of a sequence of action potentials in a neuron.
Identifier: GO:0099608
Synonyms: spike train sculpting
Parent terms: is a regulation of action potential
Regulates: regulates spike train
